Gene group: Class b gpcrs (GPCR-B)
Species: Drosophila melanogaster
Database: FlyBase gene groups
Identifier: FBgg0000099
Parent terms: subgroup of G protein coupled receptors (GPCR)
Child terms with annotated genes: Class b gpcrs, subfamily b1 (GPCR-B1) (5); Class b gpcrs, subfamily b2 (GPCR-B2) (5); Methuselah-type receptors (MTH) (16)

Class b gpcrs, subfamily b1 (GPCR-B1) (5):
Dh31-R, Dh44-R1, Dh44-R2, hec, Pdfr

Class b gpcrs, subfamily b2 (GPCR-B2) (5):
- Ktch (Ketchup)
- Cirl (Calcium-independent receptor for alpha-latrotoxin)
- Remo (Remoulade)
- Mayo (mayo)
- stan (starry night)

Methuselah-type receptors (MTH) (16):
- mthl10 (methuselah-like 10)
- mthl14 (methuselah-like 14)
- mthl7 (methuselah-like 7)
- mthl3 (methuselah-like 3)
- mthl13 (methuselah-like 13)
- mthl12 (methuselah-like 12)
- mth (methuselah)
- mthl8 (methuselah-like 8)
- mthl2 (methuselah-like 2)
- mthl1 (methuselah-like 1)
- mthl9 (methuselah-like 9)
- mthl11 (methuselah-like 11)
- mthl15 (methuselah-like 15)
- mthl4 (methuselah-like 4)
- mthl6 (methuselah-like 6)
- mthl5 (methuselah-like 5)
